Organism: Mus musculus
Source: Enrichr library MGI Mammalian Phenotype 2017
Set type: genes associated with a phenotype

Genes (23):
Adgra2, Apaf1, Cdk5rap2, Celsr3, Cux2, Fezf1, Fkbp8, Frs2, Htt, Itgb8, Pantr2, Patz1, Pax6, Phgdh, Pikfyve, Robo1, Shh, Sox11, Sptan1, Srrm4, Top2b, TP53BP2, Wdfy3

Set: MP:0004274 abnormal embryonic/fetal subventricular zone morphology
